Organism: Danio rerio
Source: Alliance of Genome Resources disease annotations
Evidence codes: IEA electronic annotation

Associated genes (2):
- msna (moesin a): implicated via orthology, IEA based on MSN (Hsa)
- msnb (moesin b): implicated via orthology, IEA based on MSN (Hsa)

Disease: immunodeficiency 50
A combined immunodeficiency characterized by profound lymphopenia, hypogammaglobulinemia, poor immune response to vaccine antigens, fluctuating neutropenia and onset in early childhood of recurrent bacterial or varicella zoster virus infections that has material basis in hemizygous mutation in MSN on chromosome Xq12.
Identifier: DOID:0112001
Synonyms: CID due to moesin deficiency; combined immunodeficiency due to Moesin deficiency; IMD50; immunodeficiency 50, X-linked recessive; MSN-related combined immunodeficiency; MSN-related condition
Parent terms: is a X-linked recessive disease; is a combined immunodeficiency
